GO0046597 negative regulation of viral entry into host cell
Homo sapiens, miEAA, miRWalk GO mature

microRNAs (8):
hsa-let-7b-5p, hsa-miR-130a-3p, hsa-miR-145-5p, hsa-miR-146a-5p, hsa-miR-26a-5p, hsa-miR-26b-5p, hsa-miR-335-5p, hsa-miR-34a-5p
